Organism: Homo sapiens
Source: miEAA, miRPathDB GO Cellular component mature

microRNAs (1):
- hsa-miR-3163

microRNA set: MutSbeta complex
